Organism: Canis lupus familiaris
Source: Gene Ontology annotations
Aspect: molecular function
Evidence codes: IEA electronic annotation

Genes annotated directly (1):
- RPS3 (ribosomal protein S3): enables, IEA

GO term: oxidized pyrimidine DNA binding
Binding to a DNA region containing an oxidized pyrimidine residue.
Identifier: GO:0032358
Synonyms: oxidised pyrimidine DNA binding; oxidized pyrimidine base DNA binding; oxidized pyrimidine nucleobase DNA binding
Parent terms: is a oxidized DNA binding
